Organism: Homo sapiens
Source: Harmonizome dataset HMDB Metabolites of Enzymes
Set type: metabolite
Association: protein-metabolite associations by manual literature curation
Measurement: association by literature curation

Genes (34):
APOA1, APOA4, APOA5, APOB, APOC3, APOE, CD36, CEL, CES1, CETP, CPT1A, CPT1B, CPT2, DGAT1, DGAT2, LIPA, LIPC, LIPE, LIPF, LIPG, LPL, MGLL, MOGAT1, MOGAT2, MOGAT3,
MTTP, P4HB, PLB1, PNLIP, PNLIPRP1, PNLIPRP2, PNPLA3, PNPLA4, SLC27A1

Set: TG(20:3n6/14:0/18:3(9Z,12Z,15Z))
Link: http://www.hmdb.ca/metabolites/HMDB53658
